Organism: Mus musculus
Source: miEAA, GO Annotations indirect mature

microRNAs (5):
- mmu-miR-26a-5p
- mmu-miR-15a-5p
- mmu-miR-425-5p
- mmu-miR-7b-5p
- mmu-miR-181a-5p

microRNA set: cellular response to arsenite(3-) (GO:1903841)
